Disease: developmental and epileptic encephalopathy 52
Species: Rattus norvegicus
Database: Rat Genome Database disease ontology annotations
Description: A developmental and epileptic encephalopathy characterized by infantile onset of refractory seizures and global neurological development delay, and intellectual disability that has material basis in homozygous or compound heterozygous mutation in the SCN1B gene on chromosome 19q13.
Identifier: DOID:0080455
Synonyms: DEE52; early infantile epileptic encephalopathy 52; EIEE52
Parent terms: is a early infantile epileptic encephalopathy; is a autosomal recessive disease; is a developmental and epileptic encephalopathy
Evidence codes: ISO sequence orthology

Genes annotated directly (2):
- Cacna1a (calcium voltage-gated channel subunit alpha1 A): ISO from ClinVar PMID:11439943
- Scn1b (sodium voltage-gated channel beta subunit 1): ISO from OMIM; ISO from ClinVar PMID:16199547
